# galactose catabolic process

Organism: Macaca mulatta
Source: Gene Ontology annotations
Aspect: biological process
Evidence codes: IBA biological aspect of ancestor; IEA electronic annotation

The chemical reactions and pathways resulting in the breakdown of galactose, the aldohexose galacto-hexose.

Genes annotated directly (1):
- GALE (UDP-galactose-4-epimerase): involved in, IEA

Genes annotated directly: involved in, IBA (4):
- GLB1 (galactosidase beta 1)
- GLB1L3 (galactosidase beta 1 like 3)
- GLB1L2 (galactosidase beta 1 like 2)
- GLB1L (galactosidase beta 1 like)

Further genes annotated to more specific terms (3):
GALT GALK1 GALM

Identifier: GO:0019388
Synonyms: galactose breakdown; galactose catabolism; galactose degradation
Parent terms: is a galactose metabolic process; is a hexose catabolic process
Child terms with annotated genes: beta-D-galactose catabolic process via UDP-galactose, Leloir pathway (4)
